Organism: Mus musculus
Source: Alliance of Genome Resources disease annotations
Evidence codes: IEA electronic annotation

Associated genes (1):
- Dctn1 (dynactin 1): implicated via orthology, IEA based on DCTN1 (Hsa)

Disease: autosomal dominant distal hereditary motor neuronopathy 14
An autosomal dominant distal hereditary motor neuronopathy that has material basis in heterozygous mutation in the DCTN1 gene on 2p13.1.
Identifier: DOID:0111202
Synonyms: DHMN7B; distal hereditary motor neuronopathy, Harding type VIIB; distal hereditary motor neuronopathy type 7B; distal hereditary motor neuronopathy, type VIIB; distal hereditary motor neuropathy, Harding type VIIB; distal hereditary motor neuropathy type VIIB
Parent terms: is a autosomal dominant distal hereditary motor neuronopathy
